Klhdc2
Mus musculus, miEAA, miRTarBase mature

microRNAs (2):
- mmu-miR-136-5p
- mmu-miR-30e-5p
